adnp
Homo sapiens, Harmonizome dataset GeneRIF Biological Term Annotations

activity-dependent neuroprotector homeobox. Vasoactive intestinal peptide is a neuroprotective factor that has a stimulatory effect on the growth of some tumor cells and an inhibitory effect on others. This gene encodes a protein that is upregulated by vasoactive intestinal peptide and may be involved in its stimulatory effect on certain tumor cells. The encoded protein contains one homeobox and nine zinc finger domains, suggesting that it functions as a transcription factor. This gene is also upregulated in normal proliferative tissues. Finally, the encoded protein may increase the viability of certain cell types through modulation of p53 activity. Alternatively spliced transcript variants encoding the same protein have been described. [provided by RefSeq, Jul 2008] (NCBI Entrez Gene Database, 23394)

Set type: biological term
Association: gene-biological term associations from literature-supported statements describing functions of genes
Measurement: association by literature curation

Genes (2):
ADNP2, ADNP
